Organism: Drosophila melanogaster
Source: Alliance of Genome Resources disease annotations
Evidence codes: IEA electronic annotation

Associated genes (1):
- Cep290 (Centrosomal protein 290kDa): implicated via orthology, IEA based on CEP290 (Hsa), Cep290 (Mmu)

Disease: Joubert syndrome 5
A Joubert syndrome that has material basis in mutation in the CEP290 gene on chromosome 12q21.
Identifier: DOID:0111000
Synonyms: JBTS5
Parent terms: is a Joubert syndrome; is a ocular motility disease; is a kidney disease; is a Muscle Hypotonia
